# cell corpse appearance delayed

Organism: Caenorhabditis elegans
Source: WormBase phenotype annotations

Animals exhibit a decreased rate programmed cell death pathway leading to the destruction of the cell, viewable in its terminally dismanteled form of a cell corpse, compared to that observed for control cells.

Genes whose perturbation gives this phenotype (5):
- cdl-1 (Histone RNA hairpin-binding protein): (allele) WBPaper00005085
- ced-8 (Cell death abnormality protein 8): (allele) WBPaper00005978
- cnt-1 (ANK_REP_REGION domain-containing protein;Arf-GAP with coiled-coil, ANK repeat and PH domain-containing protein 2;Truncated cnt-1): (allele) WBPaper00045987; (RNAi) WBPaper00045987
- cps-6 (Endonuclease G, mitochondrial): (allele) WBPaper00005978
- crn-1 (Flap endonuclease 1): (RNAi) WBPaper00005978

Identifier: WBPhenotype:0010003
Parent terms: is a apoptosis protracted; is a retarded heterochronic variations
